intracranial sinus thrombosis
Mus musculus, Alliance of Genome Resources disease annotations

Formation or presence of a blood clot (THROMBUS) in the CRANIAL SINUSES, large endothelium-lined venous channels situated within the SKULL. Intracranial sinuses, also called cranial venous sinuses, include the superior sagittal, cavernous, lateral, petrous sinuses, and many others. Cranial sinus thrombosis can lead to severe HEADACHE; SEIZURE; and other neurological defects.

Identifier: DOID:3572
Synonyms: cerebral sinovenous thrombosis; Cranial Sinus Thromboses; Cranial Sinus Thrombosis; Cranial Venous Sinus Thrombosis; CSVT; Intracranial Sinus Thrombophlebitis
Parent terms: is a intracranial thrombosis
Evidence codes: IEA electronic annotation

Associated genes (1):
- Gpx3 (glutathione peroxidase 3): implicated via orthology, IEA based on GPX3 (Hsa)
